Adult Rickets
Homo sapiens, Enrichr library DisGeNET

Set type: genes associated with a disease
Resource: https://www.disgenet.org

Genes (21):
- AVPR2 (arginine vasopressin receptor 2)
- CYP24A1 (cytochrome P450 family 24 subfamily A member 1)
- DMP1 (dentin matrix acidic phosphoprotein 1)
- ENPP1 (ectonucleotide pyrophosphatase/phosphodiesterase 1)
- FAM20C (FAM20C golgi associated secretory pathway kinase)
- FGF2 (fibroblast growth factor 2)
- FGF23 (fibroblast growth factor 23)
- FGF7 (fibroblast growth factor 7)
- FGFR1 (fibroblast growth factor receptor 1)
- GNAS (GNAS complex locus)
- LRP2 (LDL receptor related protein 2)
- MEPE (matrix extracellular phosphoglycoprotein)
- NR1I2 (nuclear receptor subfamily 1 group I member 2)
- PHEX (phosphate regulating endopeptidase X-linked)
- PTH (parathyroid hormone)
- RAPGEF5 (Rap guanine nucleotide exchange factor 5)
- RGN (regucalcin)
- SFRP4 (secreted frizzled related protein 4)
- TGFB1 (transforming growth factor beta 1)
- TNFSF11 (TNF superfamily member 11)
- VDR (vitamin D receptor)
